Organism: Homo sapiens
Source: Harmonizome dataset HMDB Metabolites of Enzymes
Set type: metabolite
Association: protein-metabolite associations by manual literature curation
Measurement: association by literature curation

Genes (34):
- APOA1 (apolipoprotein A1)
- APOA4 (apolipoprotein A4)
- APOA5 (apolipoprotein A5)
- APOB (apolipoprotein B)
- APOC3 (apolipoprotein C3)
- APOE (apolipoprotein E)
- CD36 (CD36 molecule (CD36 blood group))
- CEL (carboxyl ester lipase)
- CES1 (carboxylesterase 1)
- CETP (cholesteryl ester transfer protein)
- CPT1A (carnitine palmitoyltransferase 1A)
- CPT1B (carnitine palmitoyltransferase 1B)
- CPT2 (carnitine palmitoyltransferase 2)
- DGAT1 (diacylglycerol O-acyltransferase 1)
- DGAT2 (diacylglycerol O-acyltransferase 2)
- LIPA (lipase A, lysosomal acid type)
- LIPC (lipase C, hepatic type)
- LIPE (lipase E, hormone sensitive type)
- LIPF (lipase F, gastric type)
- LIPG (lipase G, endothelial type)
- LPL (lipoprotein lipase)
- MGLL (monoglyceride lipase)
- MOGAT1 (monoacylglycerol O-acyltransferase 1)
- MOGAT2 (monoacylglycerol O-acyltransferase 2)
- MOGAT3 (monoacylglycerol O-acyltransferase 3)
- MTTP (microsomal triglyceride transfer protein)
- P4HB (prolyl 4-hydroxylase subunit beta)
- PLB1 (phospholipase B1)
- PNLIP (pancreatic lipase)
- PNLIPRP1 (pancreatic lipase related protein 1)
- PNLIPRP2 (pancreatic lipase related protein 2 (gene/pseudogene))
- PNPLA3 (patatin like domain 3, 1-acylglycerol-3-phosphate O-acyltransferase)
- PNPLA4 (patatin like domain 4, phospholipase and triacylglycerol lipase)
- SLC27A1 (solute carrier family 27 member 1)

Set: TG(18:3(6Z,9Z,12Z)/22:4(7Z,10Z,13Z,16Z)/22:5(4Z,7Z,10Z,13Z,16Z))
Link: http://www.hmdb.ca/metabolites/HMDB53145
